# abdominal neuroblast NB3-5

Organism: Drosophila melanogaster
Source: Alliance of Genome Resources curated wild-type expression

Any neuroblast NB3-5 (FBbt:00001375) that is part of some abdominal segment (FBbt:00000021).

Genes expressed here (4):
- ham (hamlet): (embryonic stage 15, in situ reporter) PMID:28392108; (dorsal closure stage, in situ reporter) PMID:28392108; 9 more
- dpn (deadpan): (first instar larval stage, immunohistochemistry) PMID:23633511
- hkb (huckebein): (first instar larval stage, in situ reporter) PMID:23633511
- ems (empty spiracles): (first instar larval stage, immunohistochemistry) PMID:23633511

Further genes annotated to more specific terms (1):
zfh2

Identifier: FBbt:00003598
Synonyms: A1-A10 neuroblast 9; A1-A10 neuroblast NB3-5; abdominal dorso-lateral neuroblast; abdominal neuroblast 9; abdominal neuroblast NB3-5; neuroblast 9 of abdominal segment
Parent terms: is a neuroblast NB3-5; is a abdominal neuroblast
Child terms with annotated genes: abdominal 3 neuroblast NB3-5 (1); abdominal 7 neuroblast NB3-5 (1)
